GO term: UDP-galactose transmembrane transport
Species: Mus musculus
Database: Gene Ontology annotations
Description: The process in which UDP-galactose is transported across a membrane.
Identifier: GO:0072334
Synonyms: UDP-galactose membrane transport
Parent terms: is a pyrimidine nucleotide-sugar transmembrane transport
Aspect: biological process
Evidence codes: IBA biological aspect of ancestor; IDA direct assay; IEA electronic annotation; IMP mutant phenotype; ISO sequence orthology

Genes annotated directly (3):
- Slc35a2 (solute carrier family 35 (UDP-galactose transporter), member A2): acts upstream of or within, IDA PMID:10578063; IMP PMID:10578063 | involved in, IBA; ISO
- Slc35a3 (solute carrier family 35 (UDP-N-acetylglucosamine (UDP-GlcNAc) transporter), member 3): involved in, IEA
- Slc35b1 (solute carrier family 35, member B1): involved in, IBA
